Organism: Mus musculus
Source: Enrichr library MGI Mammalian Phenotype Level 4 2024
Set type: genes associated with a phenotype
Resource: http://www.informatics.jax.org/

Genes (10):
Bcl2, Spi1, Cxcr4, Hmgb3, Bcl2l11, Runx1, Il3ra, Cd27, Esr2, Pdcd1

Set: Abnormal Leukopoiesis MP:0005460
